Organism: Homo sapiens
Source: DisGeNET, all sources
Class: Neoplastic Process

Score 0.3 or more (6):
CSF3, DAPK1, GSTM1, PML, RAD9A, RARA

Score below 0.1, mostly text-mined (7):
COMT, ERBB2, IL1A, IL1B, MPO, NPPB, REN

Disease: Treatment related secondary malignancy
UMLS: C0877578
